Gene list: GLB1
Species: Homo sapiens
Database: Enrichr library BioPlex 2017
Set type: proteins that physically interact with the named protein or belong to its complex
Resource: http://bioplex.hms.harvard.edu/

Genes (24):
DNAJB4 TRAPPC14 KHK TRAPPC10 NECTIN4 LOC100507680 SFXN5 TRAPPC9 DNAJB1 TRAPPC4 PLAUR TRAPPC5 RORC KLHDC9 TRAPPC1 TRAPPC6B TRAPPC3 RHOC CDK2 DNAJB2 TRAPPC2 FZR1 RHOA TRAPPC2L
